Organism: Rattus norvegicus
Source: Alliance of Genome Resources disease annotations
Evidence codes: IEA electronic annotation

Associated genes (1):
- Sash3 (SAM and SH3 domain containing 3): implicated via orthology, IEA based on SASH3 (Hsa)

Disease: immunodeficiency 102
A T cell and NK cell immunodeficiency that is characterized by the onset of recurrent sinopulmonary, mucosal, and other infections in early childhood, usually accompanied by refractory autoimmune cytopenias and that has material basis in hemizygous mutation in the SASH3 gene on chromosome Xq26.
Identifier: DOID:0061072
Synonyms: IMD102
Parent terms: is a X-linked recessive disease; is a T cell and NK cell immunodeficiency
